Organism: Drosophila melanogaster
Source: Alliance of Genome Resources curated wild-type expression

Genes expressed here (1):
- Or63a (Odorant receptor 63a): (larval stage, in situ reporter) PMID:19502424

Structure: larval olfactory receptor neuron Or63a
Larval olfactory receptor neuron (ORN) that expresses Or63a and outputs to larval uniglomerular projection neuron 63a in glomerulus 63a.
Identifier: FBbt:00100433
Synonyms: larval odorant receptor neuron Or63a; larval olfactory sensory neuron Or63a; larval ORN Or63a; larval OSN Or63a; ORN (Or63a); OSN (Or63a)
Parent terms: is a olfactory receptor neuron of dorsal organ
